Organism: Mus musculus
Source: miEAA, NPInter precursor

microRNAs (2):
- mmu-mir-29a
- mmu-mir-208b

microRNA set: Pbx2
